Organism: Saccharomyces cerevisiae S288C
Source: Gene Ontology annotations
Aspect: biological process
Evidence codes: IBA biological aspect of ancestor; IDA direct assay; IEA electronic annotation; IGI genetic interaction; IMP mutant phenotype

Genes annotated directly (1):
- AAH1: involved in, IGI PMID:14643670; IDA PMID:1577682; IMP PMID:1577682; IEA; 1 more

GO term: adenine catabolic process
The chemical reactions and pathways resulting in the breakdown of adenine, 6-aminopurine, one of the 5 main bases found in nucleic acids and a component of numerous important derivatives of its corresponding ribonucleoside, adenosine.
Identifier: GO:0006146
Synonyms: adenine breakdown; adenine catabolism; adenine degradation
Parent terms: is a purine nucleobase catabolic process; is a adenine metabolic process
